Diffuse panbronchiolitis
Homo sapiens, DisGeNET, all sources

UMLS: C0878555
Class: Disease or Syndrome

Score 0.3 or more (2):
MUCL3 MUC5B

Score below 0.1, mostly text-mined (24):
HLA-B, HLA-A, ERCC2, ERCC3, FLNB, GC, GTF2H1, GTF2H2, GTF2H3, GTF2H4, CXCL8, IL17A, ITGA4, ITGAL, ITGB2, MBL2, MLN, USO1, NXF1, SEC14L2, FEV, TENT5A, GTF2H5, MUC22
